Organism: Mus musculus
Source: Alliance of Genome Resources disease annotations
Evidence codes: IEA electronic annotation

Associated genes (6):
- Cbx2 (chromobox 2): implicated via orthology, IEA based on CBX2 (Hsa)
- Dlc1 (deleted in liver cancer 1): implicated via orthology, IEA based on cv-c (Dme)
- Nr5a1 (nuclear receptor subfamily 5, group A, member 1): implicated via orthology, IEA based on Nr5a1 (Rno)
- Stard13 (StAR related lipid transfer domain containing 13): implicated via orthology, IEA based on cv-c (Dme)
- Stard8 (StAR related lipid transfer domain containing 8): implicated via orthology, IEA based on STARD8 (Hsa), cv-c (Dme)
- Tspyl1 (testis-specific protein, Y-encoded-like 1): implicated via orthology, IEA based on TSPYL1 (Hsa)

Further genes annotated to more specific terms (46):
Nup107 Dap3 Alpl Lars2 Akr1c21 Fancl Akr1c12 Akr1c13 Hars1 Sry Hrob Nr0b1 Spidr Akr1c19 Dhh Bmp15 Akr1c6 Fshr Igf1 Akp3 Map3k1 Akr1c14 Nr2f2 Vdr Akr1c20
Hars2 Dhx37 Alpi Sox9 Akr1c18 Alppl2 Lmna Igfbp3 Akr1cl Cyp11a1 Sohlh1 Hsd17b4 Psmc3ip Clpp Zfpm2 Mcm9 Twnk Zswim7 Esr2 Mrps22 Eral1

Disease: gonadal dysgenesis
A disorder of sexual development that is characterized by a progressive loss of germ cells on the developing gonads of an embryo.
Identifier: DOID:14447
Synonyms: gonadal agenesis; gonadal dysgenesis syndrome
Parent terms: is a disorder of sexual development; is a hypogonadism
Child terms with annotated genes: Perrault syndrome (8); dilated cardiomyopathy-hypergonadotropic hypogonadism syndrome (1); 46,XX sex reversal (4); 46,XY complete gonadal dysgenesis (23); 46 XX gonadal dysgenesis (14); Turner syndrome (3)
